CRY2 (Homo sapiens): relations recorded in curated interaction databases

CRY2 interacts with ACLY (BioGRID) [PMID 25756610]; ADAR (BioGRID) [PMID 25756610]; AKAP8 (BioGRID) [PMID 25756610]; ANAPC7 (BioGRID) [PMID 25756610]; AP2M1 (IntAct/BioGRID) [PMID 26186194, 28514442, 33961781]; ATP1A1 (BioGRID) [PMID 25756610]; ATP1A3 (BioGRID) [PMID 25756610]; ATXN1 (IntAct/BioGRID) [PMID 23275563]; BAG2 (BioGRID) [PMID 25756610]; BHLHE41 (BioGRID) [PMID 23555304]; BMAL1 (BioGRID) [PMID 23555304, 31155351]; BRCA1 (BioGRID) [PMID 25184681]; BTRC (BioGRID) [PMID 17463251]; CAND1 (BioGRID) [PMID 25756610]; CCT2 (BioGRID) [PMID 25756610]; CCT4 (BioGRID) [PMID 25756610]; CCT5 (BioGRID) [PMID 25756610]; CCT6A (BioGRID) [PMID 25756610]; CCT8 (BioGRID) [PMID 25756610]; CKAP4 (BioGRID) [PMID 25756610]; CLOCK (BioGRID) [PMID 23555304, 31155351]; CNP (BioGRID) [PMID 25756610]; COPA (BioGRID) [PMID 25756610]; CRKL (BioGRID) [PMID 25756610]; CRY1 (IntAct/DIP/BioGRID) [PMID 16790549, 23133559, 25756610, 28514442, 33961781].
CRY2 interacts with CSE1L (BioGRID) [PMID 25756610]; CSNK1D (IntAct/BioGRID) [PMID 28514442, 32707033, 33961781]; CSNK1E (IntAct/DIP/BioGRID) [PMID 16790549, 26496610, 28514442, 33961781]; CSNK2A1 (BioGRID) [PMID 26562092]; CSNK2B (BioGRID) [PMID 26562092]; CTBP1 (IntAct/BioGRID) [PMID 25416956, 31515488]; CUL1 (IntAct/BioGRID) [PMID 17463251]; CYSRT1 (IntAct/BioGRID) [PMID 32296183]; DARS1 (BioGRID) [PMID 25756610]; DCAF15 (BioGRID) [PMID 31452512]; DCTPP1 (BioGRID) [PMID 25756610]; DDA1 (BioGRID) [PMID 31155351]; DDB1 (BioGRID) [PMID 25756610, 31155351]; DDX17 (BioGRID) [PMID 25756610]; DDX20 (BioGRID) [PMID 25756610]; DDX3X (BioGRID) [PMID 25756610]; DDX3Y (BioGRID) [PMID 25756610]; DELEC1 (BioGRID) [PMID 23555304]; DET1 (BioGRID) [PMID 31155351]; DHX15 (BioGRID) [PMID 25756610]; DICER1 (BioGRID) [PMID 25756610]; DNAJC7 (BioGRID) [PMID 25756610]; DYNC1H1 (BioGRID) [PMID 25756610]; EEF1A1 (BioGRID) [PMID 25756610]; EEF1A2 (BioGRID) [PMID 25756610].
CRY2 interacts with EEF2 (BioGRID) [PMID 25756610]; EFTUD2 (BioGRID) [PMID 25756610]; EIF4A1 (BioGRID) [PMID 25756610]; EIF4A2 (BioGRID) [PMID 25756610]; EPRS1 (BioGRID) [PMID 25756610]; EZH2 (BioGRID) [PMID 23555304]; FASN (BioGRID) [PMID 25756610]; FBXL21P (BioGRID) [PMID 24085301, 32937135]; FBXL3 (IntAct/BioGRID) [PMID 17463251, 24085301, 25756610, 27529127, 31155351, 32937135 and 1 more]; FBXW11 (BioGRID) [PMID 25515538]; FBXW7 (BioGRID) [PMID 25855785, 32776544]; FLNA (BioGRID) [PMID 25756610]; GARS1 (BioGRID) [PMID 25756610]; GCN1 (BioGRID) [PMID 25756610]; GEMIN5 (BioGRID) [PMID 25756610]; GRN (IntAct) [PMID 32814053]; HAT1 (BioGRID) [PMID 25756610]; HNRNPDL (BioGRID) [PMID 25756610]; HNRNPK (BioGRID) [PMID 25756610]; HNRNPM (BioGRID) [PMID 25756610]; HSP90AA1 (BioGRID) [PMID 25756610]; HSP90AB1 (BioGRID) [PMID 25756610]; HSP90AB3P (BioGRID) [PMID 25756610]; HSPA1A (BioGRID) [PMID 25756610]; HSPA1B (BioGRID) [PMID 25756610].
CRY2 interacts with HSPA7 (BioGRID) [PMID 25756610]; HSPA8 (BioGRID) [PMID 25756610]; HSPD1 (BioGRID) [PMID 25756610]; HUWE1 (BioGRID) [PMID 25756610]; IARS1 (BioGRID) [PMID 25756610]; KHDRBS1 (BioGRID) [PMID 25756610]; KHSRP (BioGRID) [PMID 25756610]; KLHL6 (IntAct/BioGRID) [PMID 32296183]; KPNA1 (BioGRID) [PMID 25756610]; KRT40 (IntAct/BioGRID) [PMID 32296183]; KRTAP1-1 (IntAct/BioGRID) [PMID 32296183]; KRTAP1-3 (IntAct/BioGRID) [PMID 32296183]; KRTAP10-7 (IntAct/BioGRID) [PMID 32296183]; KRTAP10-8 (IntAct/BioGRID) [PMID 32296183]; KRTAP19-6 (IntAct/BioGRID) [PMID 32296183]; KRTAP4-2 (IntAct/BioGRID) [PMID 32296183]; KRTAP5-1 (IntAct/BioGRID) [PMID 32296183]; KRTAP5-2 (IntAct/BioGRID) [PMID 32296183]; KRTAP5-4 (IntAct/BioGRID) [PMID 32296183]; KRTAP5-7 (IntAct/BioGRID) [PMID 32296183]; KRTAP5-9 (IntAct/BioGRID) [PMID 32296183]; KRTAP6-3 (BioGRID) [PMID 32296183]; KRTAP9-8 (IntAct/BioGRID) [PMID 32296183]; LMNA (BioGRID) [PMID 24623722]; LRPPRC (BioGRID) [PMID 25756610].
CRY2 interacts with MAP4 (BioGRID) [PMID 25756610]; MARS1 (BioGRID) [PMID 25756610]; MATR3 (BioGRID) [PMID 25756610]; MCC (BioGRID) [PMID 33961781]; MCM4 (BioGRID) [PMID 25756610]; MCM5 (BioGRID) [PMID 25756610]; MCM7 (BioGRID) [PMID 25756610]; MID1 (IntAct/BioGRID) [PMID 32296183]; MTHFD1 (BioGRID) [PMID 25756610]; MTUS2 (IntAct/BioGRID) [PMID 25416956, 32296183]; MYCBP2 (BioGRID) [PMID 25756610]; NADK (IntAct/BioGRID) [PMID 32296183]; NBPF19 (BioGRID) [PMID 32296183]; NCL (BioGRID) [PMID 25756610]; NONO (BioGRID) [PMID 25756610]; NOTCH2NLA (BioGRID) [PMID 32296183]; NOTCH2NLC (IntAct) [PMID 32296183]; NPAS2 (BioGRID) [PMID 23555304]; NXF1 (BioGRID) [PMID 22658674]; NXN (BioGRID) [PMID 25756610]; OBI1 (BioGRID) [PMID 25756610]; OTUD4 (BioGRID) [PMID 33961781]; PAICS (BioGRID) [PMID 25756610]; PCBP1 (BioGRID) [PMID 25756610]; PDE9A (IntAct/BioGRID) [PMID 25416956, 32296183].
CRY2 interacts with PER1 (BioGRID/HPRD) [PMID 12782655, 23555304, 25756610, 33961781]; PER2 (BioGRID/HPRD) [PMID 10428031, 10531061, 23555304, 31155351, 33961781, 35122331]; PER3 (IntAct/BioGRID/HPRD) [PMID 14701732, 26496610]; PHGDH (BioGRID) [PMID 25756610]; PICK1 (IntAct/BioGRID) [PMID 32296183]; PPP2CB (BioGRID) [PMID 25756610]; PPP2R1B (BioGRID) [PMID 23555304]; PPP2R2A (BioGRID) [PMID 25756610]; PPP2R2D (BioGRID) [PMID 25756610]; PPP2R5D (BioGRID) [PMID 23555304]; PPP2R5E (BioGRID) [PMID 23555304]; PPP5C (IntAct/DIP/BioGRID/HPRD) [PMID 9383998, 16790549]; PRKDC (BioGRID) [PMID 25756610]; PRMT1 (BioGRID) [PMID 25756610]; PSMC2 (BioGRID) [PMID 25756610]; PSMC3 (BioGRID) [PMID 25756610]; PSMC4 (BioGRID) [PMID 25756610]; PSMC5 (BioGRID) [PMID 25756610]; PSMD1 (BioGRID) [PMID 25756610]; PSMD11 (BioGRID) [PMID 25756610]; PSMD2 (BioGRID) [PMID 25756610]; PSMD3 (BioGRID) [PMID 25756610]; PTGER4 (IntAct/BioGRID) [PMID 28298427]; QPRT (IntAct/BioGRID) [PMID 26186194, 28514442, 33961781]; RAN (BioGRID) [PMID 25756610].
CRY2 interacts with RANBP2 (BioGRID) [PMID 25756610]; RPL10 (BioGRID) [PMID 25756610]; RPN1 (BioGRID) [PMID 25756610]; RPS14 (BioGRID) [PMID 25756610]; RPS17 (BioGRID) [PMID 25756610]; RPS2 (BioGRID) [PMID 25756610]; RPS3 (BioGRID) [PMID 25756610]; RPS6 (BioGRID) [PMID 25756610]; RUVBL2 (BioGRID) [PMID 25756610]; SBK3 (IntAct/BioGRID) [PMID 32296183]; SDCBP2 (IntAct/BioGRID) [PMID 32296183]; SDHA (BioGRID) [PMID 25756610]; SEC16A (BioGRID) [PMID 25756610]; SERTAD4 (BioGRID) [PMID 33961781]; SKP1 (IntAct/BioGRID) [PMID 17463251, 33961781]; SMC2 (BioGRID) [PMID 25756610]; SMC4 (BioGRID) [PMID 25756610]; SNRNP200 (BioGRID) [PMID 25756610]; SRM (BioGRID) [PMID 25756610]; STK11 (IntAct/BioGRID) [PMID 25640309]; TEKT4 (IntAct/BioGRID) [PMID 26186194, 28514442, 33961781]; TIMELESS (IntAct/BioGRID/HPRD) [PMID 15798197]; TMPO (BioGRID) [PMID 25756610]; TRAF1 (IntAct/BioGRID) [PMID 32296183]; TRAF2 (IntAct/BioGRID) [PMID 32296183].
CRY2 interacts with TTC1 (BioGRID) [PMID 9383998]; TUFM (BioGRID) [PMID 25756610]; TXNIP (IntAct/BioGRID) [PMID 28514442, 33961781]; UBR5 (BioGRID) [PMID 25756610]; USP11 (BioGRID) [PMID 25756610]; USP7 (BioGRID) [PMID 25756610]; USP9X (BioGRID) [PMID 25756610]; VCP (BioGRID) [PMID 25756610]; VWC2 (IntAct/BioGRID) [PMID 32296183]; XPO1 (BioGRID) [PMID 25756610, 26673895]; XRCC6 (BioGRID) [PMID 25756610]; XRN2 (IntAct/BioGRID) [PMID 25756610, 32296183]; YWHAE (BioGRID) [PMID 25756610]; YWHAQ (BioGRID) [PMID 25756610]; ZBTB42 (IntAct/BioGRID) [PMID 32296183].
CRY2 is in a complex with CUL1 (CORUM) [PMID 17463251]; FBXL3 (CORUM) [PMID 17463251]; PER1 (IntAct) [PMID 14681455, 23887727]; PER2 (IntAct) [PMID 14681455, 23887727]; PER3 (IntAct) [PMID 14681455, 23887727]; SKP1 (CORUM) [PMID 17463251].